Organism: Danio rerio
Source: Gene Ontology annotations
Aspect: biological process
Evidence codes: IDA direct assay; IEA electronic annotation; IGI genetic interaction; IMP mutant phenotype; ISS sequence or structural similarity

Genes annotated directly (15):
- chst11 (carbohydrate sulfotransferase 11): acts upstream of or within, IMP PMID:19125692
- col6a2 (collagen, type VI, alpha 2): acts upstream of or within, IMP PMID:26362255
- col6a4a (collagen, type VI, alpha 4a): acts upstream of or within, IMP PMID:26362255
- fhl1a (four and a half LIM domains 1a): involved in, IEA
- lama2 (laminin subunit alpha 2): acts upstream of or within, IMP PMID:16321372; IMP PMID:21531457
- lamc1 (laminin subunit gamma 1): acts upstream of or within, IMP PMID:18833302; IMP PMID:20063418
- mstnb (myostatin b): acts upstream of or within, IDA PMID:15042708
- myf6 (myogenic factor 6): involved in, IEA
- myod1 (myogenic differentiation 1): acts upstream of or within, IMP PMID:17007832; IGI with ZFIN:ZDB-GENO-090818-1, ZFIN:ZDB-MRPHLNO-070118-1, ZFIN:ZDB-MRPHLNO-090804-1 PMID:19141670; IGI with ZFIN:ZDB-GENO-090818-1, ZFIN:ZDB-MRPHLNO-070118-1, ZFIN:ZDB-MRPHLNO-090826-9 PMID:19141670; IMP PMID:19141670 | involved in, IEA
- noc3l (NOC3-like DNA replication regulator): acts upstream of or within, IMP PMID:19097072
- obscna (obscurin, cytoskeletal calmodulin and titin-interacting RhoGEF a): acts upstream of or within, ISS PMID:15185077
- scube2 (signal peptide, CUB domain, EGF-like 2): acts upstream of or within, IMP PMID:15660164
- shha (sonic hedgehog signaling molecule a): acts upstream of or within, IMP PMID:17046741
- smo (smoothened, frizzled class receptor): acts upstream of or within, IMP PMID:15618520; IMP PMID:17046741
- spega (striated muscle enriched protein kinase a): acts upstream of or within, ISS PMID:15185077

Further genes annotated to more specific terms (110):
inpp5kb, ngly1, smyd3, msc, pygmb, itga6a, cdkn1a, arhgef28a, klhl40b, myoz1b, klhl41a, itga7, actn2b, smyd1a, lmod3, bag3, tcap, klhl41b, nfixa, blzf1, tars2, mtmr12, pax3b, tbx1, b4galt7,
pbx2, adss1, myot, gja3, six1a, kif5bb, ripor2, plecb, rbm24b, inpp5ka, tcf21, lrrc39, stac3, unc45b, qkia, gdf6a, ninj1, selenon, sil1, fer1l6, ctcf, artnb, ppargc1a, smpx, ryr1a,
rbm24a, desma, mylpfa, mybpc3, col6a1, fermt2, ambra1a, synpo2la, rbfox2, mtm1, hmgcra, smad4a, ttn.1, gfpt1, tardbpa, gmppb, large1, ccdc78, postnb, ryr3, si:ch211-117c19.1, myl1, lamb2, spry4, spast,
rbfox1l, ambra1b, fxr1, kif5ba, klf2a, cemip2, nphs1, scube3, dnajb6b, disp1, fut8a, klhl40a, popdc1, dmd, mybpc1, col15a1a, chrna1, myo18aa, cryabb, tango2, mylpfb, pxna, dpf3, zgc:112052, myo9ab,
dok7b, tln1, myorg, smyd2a, ldb3a, six9, six1b, synpo2lb, pals1a, golga2

GO term: muscle organ development
The process whose specific outcome is the progression of the muscle over time, from its formation to the mature structure. The muscle is an organ consisting of a tissue made up of various elongated cells that are specialized to contract and thus to produce movement and mechanical work.
Identifier: GO:0007517
Parent terms: is a animal organ development; is a muscle structure development
Child terms with annotated genes: branchiomeric skeletal muscle development (3); chordate pharyngeal muscle development (3); muscle organ morphogenesis (16); skeletal muscle organ development (108)
